Disease: migraine
Species: Xenopus laevis
Database: Alliance of Genome Resources disease annotations
Description: A brain disease that is characterized by moderate to severe headaches, nausea, extreme sensitivity to light and sound and intense unilaterial throbbing or pulsing.
Identifier: DOID:6364
Synonyms: abdominal migraine; abdominal migraines; acute confusional migraine; acute confusional migraines; cervical migraine syndrome; cervical migraine syndromes
Parent terms: is a Primary Headache Disorders
Child terms with annotated genes: Stormorken syndrome (2); migraine with aura (14); migraine without aura (4)
Evidence codes: IEA electronic annotation

Associated genes (24):
- esr1.L (estrogen receptor 1 L homeolog): implicated via orthology, IEA based on ESR1 (Hsa)
- esr1.S (estrogen receptor 1 S homeolog): implicated via orthology, IEA based on ESR1 (Hsa)
- cd40lg.L (CD40 ligand (TNF superfamily, member 5, hyper-IgM syndrome) L homeolog): marker via orthology, IEA based on CD40LG (Hsa)
- nppb.L (natriuretic peptide B L homeolog): marker via orthology, IEA based on NPPB (Hsa)
- trpv1.L (transient receptor potential cation channel, subfamily V, member 1 L homeolog): implicated via orthology, IEA based on TRPV1 (Hsa)
- kcnk18.L (potassium channel, two pore domain subfamily K, member 18 L homeolog): implicated via orthology, IEA based on KCNK18 (Hsa)
- calcb.S (calcitonin-related polypeptide beta S homeolog): implicated via orthology, IEA based on CALCA (Hsa)
- calcb.L (calcitonin-related polypeptide beta L homeolog): implicated via orthology, IEA based on CALCA (Hsa)
- ednra.S (endothelin receptor type A S homeolog): implicated via orthology, IEA based on EDNRA (Hsa)
- trpv1.S (transient receptor potential cation channel, subfamily V, member 1 S homeolog): implicated via orthology, IEA based on TRPV1 (Hsa)
- phactr1.L (phosphatase and actin regulator 1 L homeolog): implicated via orthology, IEA based on PHACTR1 (Hsa)
- ednra.L (endothelin receptor type A L homeolog): implicated via orthology, IEA based on EDNRA (Hsa)
- phactr1.S (phosphatase and actin regulator 1 S homeolog): implicated via orthology, IEA based on PHACTR1 (Hsa)
- maoa.S (monoamine oxidase A S homeolog): implicated via orthology, IEA based on MAOA (Hsa)
- nos3.L (nitric oxide synthase 3 L homeolog): implicated via orthology, IEA based on NOS3 (Hsa)
- mthfr.S (methylenetetrahydrofolate reductase (NAD(P)H) S homeolog): implicated via orthology, IEA based on MTHFR (Hsa)
- tnf.L (tumor necrosis factor L homeolog): implicated via orthology, IEA based on TNF (Hsa)
- tnf.S (tumor necrosis factor S homeolog): implicated via orthology, IEA based on TNF (Hsa)
- maoa.L (monoamine oxidase A L homeolog): implicated via orthology, IEA based on MAOA (Hsa)
- cd40lg.S (CD40 ligand (TNF superfamily, member 5, hyper-IgM syndrome) S homeolog): marker via orthology, IEA based on CD40LG (Hsa)
- nppb.S (natriuretic peptide B S homeolog): marker via orthology, IEA based on NPPB (Hsa)
- cacna1a.L (calcium channel, voltage-dependent, P/Q type, alpha 1A subunit L homeolog): implicated via orthology, IEA based on CACNA1A (Hsa)
- mthfr.L (methylenetetrahydrofolate reductase (NAD(P)H) L homeolog): implicated via orthology, IEA based on MTHFR (Hsa)
- cacna1a.S (calcium channel, voltage-dependent, P/Q type, alpha 1A subunit S homeolog): implicated via orthology, IEA based on CACNA1A (Hsa)

Further genes annotated to more specific terms (14):
atp1a2.L atp1a2.S dbh.L dbh.S drd2.L drd2.S ldlr.L ldlr.S scn1a.L scn1a.S stim1.L stim1.S trpv3.L trpv3.S
